TMEM160
Homo sapiens, miEAA, miRTarBase mature

microRNAs (2):
- hsa-miR-185-5p
- hsa-miR-92a-3p
